Disease: autosomal recessive pseudohypoaldosteronism type 1
Species: Xenopus tropicalis
Database: Alliance of Genome Resources disease annotations
Description: A pseudohypoaldosteronism characterized by enal salt wasting and high concentrations of sodium in sweat, stool, and saliva that has material basis in homozygous or compound heterozygous mutation in any one of 3 genes encoding subunits of the epithelial sodium channel (ENaC): SCNN1A, SCNN1B, or SCNN1G.
Identifier: DOID:0060854
Synonyms: autosomal recessive PHA 1; autosomal recessive pseudohypoaldosteronism type I; PHA1B; recessive pseudohypoaldosteronism type I
Parent terms: is a autosomal recessive disease; is a pseudohypoaldosteronism
Evidence codes: IEA electronic annotation

Associated genes (2):
- scnn1g (sodium channel, non voltage gated 1 gamma subunit): implicated via orthology, IEA based on Scnn1g (Mmu)
- scnn1b (sodium channel, non voltage gated 1 beta subunit): implicated via orthology, IEA based on Scnn1b (Mmu)
